Relations of Homo sapiens PEAK1 in curated interaction databases, through Pathway Commons

PEAK1 interacts with AARSD1 (IntAct/BioGRID) [PMID 28514442, 33961781]; ABLIM1 (IntAct) [PMID 31585087]; ACTB (BioGRID) [PMID 34079125]; AFDN (BioGRID) [PMID 34079125]; AGR2 (BioGRID) [PMID 30575818]; ALK (IntAct/BioGRID) [PMID 35384245]; ANAPC2 (BioGRID) [PMID 34079125]; ANK3 (BioGRID) [PMID 34079125]; ARF6 (BioGRID) [PMID 34079125]; ARHGAP39 (IntAct/BioGRID) [PMID 32203420]; ARL13B (BioGRID) [PMID 35844135]; ATG9A (BioGRID) [PMID 34369648]; ATP23 (BioGRID) [PMID 33961781]; AURKA (IntAct/BioGRID) [PMID 26186194, 28514442, 33961781]; BBS7 (IntAct/BioGRID) [PMID 28514442, 33961781]; BCAR1 (IntAct/DIP) [PMID 20534451]; BIRC3 (BioGRID) [PMID 30948266]; C11orf52 (BioGRID) [PMID 34079125]; CALD1 (BioGRID) [PMID 35271311]; CALM1 (BioGRID) [PMID 33961781, 35271311]; CALM2 (BioGRID) [PMID 33961781, 35271311]; CALM3 (BioGRID) [PMID 33961781, 35271311]; CAPZB (BioGRID) [PMID 35271311]; CARD8 (IntAct/BioGRID) [PMID 26186194, 28514442, 33961781]; CAV1 (BioGRID) [PMID 34079125].
PEAK1 interacts with CCDC6 (BioGRID) [PMID 32062451]; CDC42 (BioGRID) [PMID 31871319]; CDH1 (BioGRID) [PMID 25468996]; CDH23 (BioGRID) [PMID 33961781]; CFTR (IntAct) [PMID 36012204]; CRK (IntAct/DIP/BioGRID) [PMID 19380743, 20534451, 31980649, 33961781]; CRKL (IntAct/BioGRID) [PMID 26496610, 33961781]; CSK (BioGRID) [PMID 35271311]; CTBP1 (IntAct) [PMID 31041561]; CTNNA1 (BioGRID) [PMID 34079125]; CTTN (BioGRID) [PMID 35271311]; CXADR (BioGRID) [PMID 34079125]; DDR2 (IntAct/BioGRID) [PMID 35384245]; DIRAS3 (BioGRID) [PMID 34079125]; DNAJC5 (BioGRID) [PMID 33957083]; DQX1 (IntAct/BioGRID) [PMID 28514442, 33961781]; EBAG9 (BioGRID) [PMID 34079125]; EGFR (IntAct/BioGRID) [PMID 35384245]; EGLN3 (IntAct/BioGRID) [PMID 26972000]; EPHA3 (IntAct/BioGRID) [PMID 35384245]; EPHA5 (IntAct/BioGRID) [PMID 35384245]; EPHA7 (IntAct/BioGRID) [PMID 35384245]; EPHB2 (IntAct/BioGRID) [PMID 35384245]; ESR2 (BioGRID) [PMID 29509190]; EZR (IntAct/BioGRID) [PMID 29568061, 34079125].
PEAK1 interacts with FBLN5 (BioGRID) [PMID 33961781]; FGFR1 (IntAct/BioGRID) [PMID 35384245]; FGFR4 (IntAct/BioGRID) [PMID 35384245]; FLOT1 (BioGRID) [PMID 34079125]; GADD45A (BioGRID) [PMID 33961781]; GJA1 (BioGRID) [PMID 34079125]; GJD3 (BioGRID) [PMID 34079125]; GOLGA1 (BioGRID) [PMID 34079125]; GRB2 (IntAct/BioGRID) [PMID 21706016, 28514442, 31585087, 33961781]; GRM4 (IntAct) [PMID 31585087]; GSK3A (BioGRID) [PMID 36779422]; GSK3B (BioGRID) [PMID 36779422]; HRAS (IntAct) [PMID 30194290]; IGF1R (IntAct/BioGRID) [PMID 35384245]; KCNJ2 (IntAct) [PMID 32541000]; KCNK3 (IntAct) [PMID 36012204]; KIF14 (BioGRID) [PMID 31586073]; KIF2A (IntAct) [PMID 31585087]; KRAS (IntAct/BioGRID) [PMID 30194290, 30639242, 34079125]; LAMP1 (IntAct/BioGRID) [PMID 29568061, 34079125]; LAMP2 (BioGRID) [PMID 34079125]; LAMTOR1 (BioGRID) [PMID 34079125]; LCK (BioGRID) [PMID 34079125]; LYN (BioGRID) [PMID 34079125]; MAD2L1 (BioGRID) [PMID 33961781].
PEAK1 interacts with MARCKS (BioGRID) [PMID 34079125]; MMP13 (BioGRID) [PMID 33961781]; MTNR1B (IntAct/BioGRID) [PMID 26514267]; NCK2 (IntAct/BioGRID) [PMID 26186194, 28514442, 33961781]; NRAS (IntAct) [PMID 30194290]; NTRK1 (IntAct/BioGRID) [PMID 35384245]; NTRK2 (IntAct/BioGRID) [PMID 35384245]; OCLN (BioGRID) [PMID 34079125]; PCDHB11 (IntAct/BioGRID) [PMID 28514442, 33961781]; PCM1 (BioGRID) [PMID 32062451]; PDGFRA (IntAct/BioGRID) [PMID 35384245]; PEAK3 (BioGRID) [PMID 35192416]; PFN1 (BioGRID) [PMID 34079125]; PPP1CA (IntAct/BioGRID) [PMID 26186194, 27880917, 28330616, 28514442, 33961781]; PPP1CC (IntAct/BioGRID) [PMID 24366813, 26186194, 27880917, 28330616, 28514442, 30344098 and 1 more]; PPP1R3A (BioGRID) [PMID 24366813]; PRPS2 (BioGRID) [PMID 33961781]; PTGES3L-AARSD1 (IntAct/BioGRID) [PMID 28514442, 33961781]; PTPRA (BioGRID) [PMID 32062451]; PTPRK (IntAct/BioGRID) [PMID 27880917]; PXN (BioGRID) [PMID 34079125]; RAB11A (BioGRID) [PMID 34079125, 37232246]; RAB25 (BioGRID) [PMID 37232246]; RAB2A (BioGRID) [PMID 34079125]; RAB35 (BioGRID) [PMID 34079125].
PEAK1 interacts with RAB4A (BioGRID) [PMID 34079125]; RAB5A (BioGRID) [PMID 34079125]; RAB9A (BioGRID) [PMID 34079125]; RAC1 (BioGRID) [PMID 31871319]; RAC2 (BioGRID) [PMID 31871319]; RAC3 (BioGRID) [PMID 31871319]; RET (BioGRID) [PMID 32062451]; RHOA (BioGRID) [PMID 31871319]; RHOB (BioGRID) [PMID 31871319, 34079125]; RHOC (BioGRID) [PMID 31871319]; RHOD (BioGRID) [PMID 31871319]; RHOF (BioGRID) [PMID 31871319]; RHOG (BioGRID) [PMID 31871319]; RHOH (BioGRID) [PMID 31871319]; RHOJ (BioGRID) [PMID 31871319]; RHOQ (BioGRID) [PMID 31871319]; RHOU (BioGRID) [PMID 31871319]; RHOV (BioGRID) [PMID 31871319]; RIGI (BioGRID) [PMID 32513696]; RND1 (BioGRID) [PMID 31871319]; RND2 (BioGRID) [PMID 31871319]; RND3 (BioGRID) [PMID 31871319]; RNF43 (BioGRID) [PMID 34702444]; ROR2 (IntAct/BioGRID) [PMID 35384245]; S100B (BioGRID) [PMID 33961781].
PEAK1 interacts with SAMD4B (BioGRID) [PMID 29395067]; SFN (IntAct/BioGRID) [PMID 36931259]; SH2D2A (IntAct/BioGRID) [PMID 26186194, 28514442, 33961781]; SHC1 (IntAct/BioGRID) [PMID 28514442, 33961781]; SLC31A1 (BioGRID) [PMID 33961781]; SORT1 (IntAct/BioGRID) [PMID 26496610]; SPSB4 (BioGRID) [PMID 33961781]; STX4 (BioGRID) [PMID 34079125]; STX6 (BioGRID) [PMID 34079125]; STX7 (BioGRID) [PMID 34079125]; SWSAP1 (IntAct) [PMID 31665741]; TGM5 (BioGRID) [PMID 33961781]; TGOLN2 (IntAct/BioGRID) [PMID 29568061]; TJP1 (BioGRID) [PMID 34079125]; TJP2 (BioGRID) [PMID 34079125]; TOMM20 (IntAct/BioGRID) [PMID 29568061]; TOR1AIP1 (IntAct/BioGRID) [PMID 26496610]; VASP (BioGRID) [PMID 34079125]; VCL (BioGRID) [PMID 34079125]; VIRMA (BioGRID) [PMID 29507755]; VWA5A (IntAct/BioGRID) [PMID 28514442, 33961781]; XRCC5 (IntAct/BioGRID) [PMID 26496610]; YWHAB (IntAct/BioGRID) [PMID 36931259]; YWHAE (IntAct/BioGRID) [PMID 36931259]; YWHAG (IntAct/BioGRID) [PMID 28514442, 33961781, 36931259].
PEAK1 interacts with YWHAH (IntAct/BioGRID) [PMID 28514442, 33961781, 36931259]; YWHAQ (IntAct/BioGRID) [PMID 36931259]; YWHAZ (IntAct/BioGRID) [PMID 36931259]; ZFPL1 (BioGRID) [PMID 34079125]; ZNG1B (BioGRID) [PMID 33961781]; ZYX (BioGRID) [PMID 34079125].